Organism: Homo sapiens
Source: Harmonizome dataset GWASdb SNP-Phenotype Associations
Set type: phenotype
Association: gene-phenotype associations by manual GWAS curation
Measurement: genetic association by data aggregation from genome-wide association and other genetic association studies

Genes (10):
SCN10A, SCN5A, LRIG1, KLF12, CCDC141, NKAIN2, THEMIS, ADH6, HMCN1, FADS1

Gene list: sudden death
Rapid and unexpected death. (Human Phenotype Ontology, HP_0001699)
Link: http://jjwanglab.org/gwasdb/gwasdb2/gwasdb2/go_trait/HP:0001699
